# PMC6916202 F12

Organism: Homo sapiens
Source: Enrichr library PFOCR Pathways 2023
Set type: genes read from a pathway figure of a published paper
Resource: https://pfocr.wikipathways.org/

Genes (17):
HDAC4, IRS1, NLK, TRAF3, IGF1R, FOXO4, MTOR, AK1, SMAD2, F3, SMAD3, FBXO40, GSK3B, IGF1, STAT3, IL6R, TRAF2

Study: PMC6916202
